Curated Gene Ontology annotations of one organism
Evidence codes: EXP inferred from experiment

extracellular region (cellular component, GO:0005576)
- E1B231 (Palustrin-2CG1): located in, EXP PMID:22951323
- E1AWD8 (Temporin-CG2): located in, EXP PMID:22951323
- E1B230 (Esculentin-2CG1): located in, EXP PMID:22951323
- E1AWD4 (Brevinin-1CG1): located in, EXP PMID:22951323
- E1AWD7 (Temporin-CG1): located in, EXP PMID:22951323
- E1AWD6 (Brevinin-2CG1): located in, EXP PMID:22951323
- E1AWD5 (Brevinin-1CG2): located in, EXP PMID:22951323

Organism: Amolops chunganensis
